Transcription factor: RFX1 (regulatory factor X1)
Species: Homo sapiens
Database: ChEA3 tissue library, skin
Content: genes co-expressed with the factor in samples of this tissue

Co-expressed genes (300):
HMGN2P23, AC090286.2, SNRPEP7, HMGB1P46, AC108059.2, RP11-23J9.6, NRBF2P4, GNL2P1, BOLA1, RP11-377K22.2, DNLZ, SEPTIN10P1, RP3-347M6.2, RPS15AP38, ECEL1P2, THAP7, AC013399.3, COX20P2, HERC2P7, AC000041.8, SNF8, RPS7P14, RPSAP26, KRT18P24, SETP3,
RP11-536P16.2, EFCAB14P1, GINS2, SH3BP4, PTGES3P3, CTD-2666L21.3, PPP1R3D, EP400, SEC13, OR6K1P, LRRC37A7P, NFKBIB, RAD21, COL20A1, IFI27L2, DDX20, RP11-283C24.2, SYCE1, COX7B2, LIPA, RP11-419L20.2, CCDC71, AOC4P, DDX59, GAPDHP66,
FRG1KP, RP11-334A14.2, AC007365.4, HMGB1P12, MRNIP, AC012493.1, VEPH1, DCTN1, CIB2, RP11-321C24.4, CCDC137, RP11-64B16.2, SLC5A6, APIP, RP11-174N3.4, RP11-383G10.3, CEP295NL, RP11-624L12.1, KPNA4, CH17-184J24.1, RP3-468K18.5, AC068657.2, AC005786.3, SLC22A9, TTLL2,
RP5-1009N12.1, HMGN2P4, AC243587.1, HMGN2P5, RP3-476K8.4, RABEP1, HTATSF1, RP11-819M15.2, AP001052.1, RP11-248J23.5, TMEM210, RP11-326C3.16, RP11-334L9.1, NBPF9, SULT1C4, BOLA2P2, RP3-370M22.8, COQ7, BTBD7, PDP2, SRR, PMCHL2, AC073072.1, POC1B-GALNT4, TMCO2,
KBTBD11-OT1, MCCC1, HEATR6, MED19, ZNF182, PABIR2, RP11-673C5.1, TMPRSS7, RP11-134E15.2, RPL12P11, CUX1, RP5-961K14.2, CAMKK2, RPL12P2, RP11-515E23.1, RP11-570L14.1, ZNF160, EPHA10, EEA1, C10orf143, PPP1CA, PRMT8, ZCCHC4, RP11-77K12.1, EPB41L2,
TRIM44, CLEC1A, PBDC1, RAB11FIP3, CPSF7, OTUD5, EEF1G, DHX8, TCEA1P2, STKLD1, SAXO5, GUSBP3, ZBTB49, KPTN, ZMAT2, RP11-492D6.3, DMBX1, RP11-613M5.2, RP11-34P1.2, HSP90AB2P, ARPC4, IRF5, RP11-244E17.1, KMT5C, EIF4G1,
TMEM236, AADAT, ECE1, BCL7C, ATP5IF1, OBSCN-AS1, GJD2, REEP4, RP11-124L9.1, AP2A1, NSRP1, CCDC13, PPARD, MIXL1, PRDM16, RP13-198D9.4, RAPGEF1, KAT7, ING2, CCDC159, ABCC10, PANO1, LRRC10, SMC3, ZRSR2,
AC091304.1, CTD-2031P19.4, RPL41P5, PDCD2, TMEM160, DRC12, RUNDC1, IL40, E2F3P2, HS3ST1, RHBDF2, IL17RD, LDHBP1, CTC-454I21.3, RP11-730A19.5, CEACAM19, MRPS22, POMT2, SHH, PCDHGA2, CTDSP1, SMARCC2, MPHOSPH8, PRRT2, KLC4,
ATXN7L3, BCL2L14, LRTM1, PTPN2, DECR2, HRG, NSRP1P1, CDK10, FHIP2B, CCDC34, SBDS, RNF122, SUPT20H, EIF2AK1, RP5-1174J21.1, PSMC1P1, TIMM13, USP14, AKAP7, ORAI1, AC129778.2, INGX, EFCAB10, RNPS1, ZFYVE1,
SUPT16H, RBFOX3, WDR45B, GCSH, CLEC4M, PDAP1, LRRFIP1, WIPF3, RABIF, SDHA, OLR1, PLIN2, AC090094.1, RP11-99A14.1, CFDP1, C5orf63, ATXN2L, LDHC, SGTA, RAB35, ATP5F1D, HMGXB4, TBC1D30, B9D2, MROH7-TTC4,
TRPC4, AC092933.4, ANP32B, PSMD2, AC000367.1, MAST1, CRACR2A, ANKS1B, MOG, CH17-60O17.11, IGHVII-44-2D, RP11-641D5.1, OLA1P2, RP11-390C19.1, ANAPC2, AF228730.5, USP34, SCYL3, AC005042.1, AC006499.9, AC008622.1, AC009121.1, AC011380.1, AC012363.1, AC016734.1,
AC018902.1, AC022210.1, AC026449.1, AC055866.1, AC063956.1, AC063956.2, AC069499.1, AC073130.2, AC104581.1, AC105009.1, AL138751.1, AL158839.1, AL162426.1, AL356135.1, AP001888.1, CH17-184J24.2, CH17-184J24.3, CH17-184J24.4, CH17-220P3.1, CH17-220P3.2, CH17-220P3.3, CR759815.1, CR847794.1, CT476828.15, CT476828.7
